Organism: Homo sapiens
Source: miEAA, miRWalk GO mature

microRNAs (9):
hsa-miR-1-3p hsa-miR-155-5p hsa-miR-186-5p hsa-miR-25-3p hsa-miR-335-5p hsa-miR-375-3p hsa-miR-378a-3p hsa-miR-423-3p hsa-miR-92a-3p

microRNA set: GO0002230 positive regulation of defense response to virus by host
